Organism: Danio rerio
Source: FishEnrichr library GO Biological Process 2018
Set type: genes annotated to a Gene Ontology biological process

Genes (9):
- axin1 (axin 1)
- bptf (bromodomain PHD finger transcription factor)
- foxa3 (forkhead box A3)
- gsc (goosecoid)
- sbno1 (strawberry notch homolog 1 (Drosophila))
- smad2 (SMAD family member 2)
- smarca1 (SNF2 related chromatin remodeling ATPase 1)
- tdgf1 (teratocarcinoma-derived growth factor 1)
- wnt8a (wingless-type MMTV integration site family, member 8a)

Gene set: neural plate anterior/posterior regionalization (GO:0021999)
